Organism: Homo sapiens
Source: miEAA, GO Annotations indirect mature

microRNAs (283):
hsa-miR-6077 hsa-miR-2116-3p hsa-miR-1245a hsa-miR-22-5p hsa-miR-6733-5p hsa-miR-665 hsa-miR-3141 hsa-miR-2114-3p hsa-miR-766-5p hsa-miR-6842-5p hsa-miR-4779 hsa-miR-4695-5p hsa-miR-4705 hsa-miR-1908-5p hsa-miR-3689d hsa-miR-4787-5p hsa-miR-5000-3p hsa-miR-5681a hsa-miR-3927-3p hsa-miR-4313 hsa-miR-146b-3p hsa-miR-6881-3p hsa-miR-627-3p hsa-miR-372-3p hsa-miR-4499
hsa-miR-608 hsa-miR-6875-5p hsa-miR-3153 hsa-miR-6744-3p hsa-miR-6887-3p hsa-miR-302e hsa-miR-5698 hsa-miR-7156-5p hsa-miR-6847-5p hsa-miR-3202 hsa-miR-500a-5p hsa-miR-6836-5p hsa-miR-455-3p hsa-miR-625-5p hsa-miR-6878-5p hsa-miR-510-3p hsa-miR-671-5p hsa-miR-519a-3p hsa-miR-661 hsa-miR-605-3p hsa-miR-4273 hsa-miR-371a-5p hsa-miR-150-5p hsa-miR-874-3p hsa-miR-188-3p
hsa-miR-4500 hsa-miR-1910-3p hsa-miR-3960 hsa-miR-2116-5p hsa-miR-498-5p hsa-miR-4659b-3p hsa-miR-4537 hsa-miR-6745 hsa-miR-4677-5p hsa-miR-155-5p hsa-miR-3126-5p hsa-miR-6827-5p hsa-miR-520c-3p hsa-miR-640 hsa-miR-484 hsa-miR-10a-5p hsa-miR-378a-5p hsa-miR-25-3p hsa-miR-6752-5p hsa-miR-323a-5p hsa-miR-874-5p hsa-miR-6788-5p hsa-miR-8079 hsa-miR-222-3p hsa-miR-1234-3p
hsa-miR-6730-5p hsa-miR-4668-3p hsa-miR-6880-5p hsa-miR-512-3p hsa-miR-30c-2-3p hsa-miR-6739-3p hsa-miR-4695-3p hsa-miR-302b-5p hsa-miR-502-5p hsa-miR-4458 hsa-miR-3192-5p hsa-miR-17-5p hsa-miR-93-5p hsa-miR-6794-5p hsa-miR-3133 hsa-miR-6511a-5p hsa-miR-3176 hsa-miR-6511b-5p hsa-miR-658 hsa-miR-302b-3p hsa-miR-8085 hsa-miR-193b-3p hsa-miR-2467-3p hsa-miR-6832-3p hsa-miR-4671-5p
hsa-miR-98-5p hsa-miR-6513-3p hsa-miR-8055 hsa-miR-3672 hsa-miR-520b-3p hsa-miR-6821-3p hsa-miR-34a-5p hsa-miR-1249-5p hsa-miR-760 hsa-miR-221-3p hsa-miR-9-5p hsa-miR-520e-3p hsa-miR-8072 hsa-miR-4287 hsa-miR-520d-3p hsa-miR-6088 hsa-miR-1909-3p hsa-miR-7111-3p hsa-miR-363-5p hsa-miR-143-3p hsa-miR-202-3p hsa-miR-532-3p hsa-miR-3922-3p hsa-miR-3125 hsa-miR-5003-3p
hsa-miR-6727-3p hsa-let-7g-5p hsa-miR-5587-5p hsa-miR-504-3p hsa-miR-520a-3p hsa-miR-6790-3p hsa-let-7i-5p hsa-miR-6823-3p hsa-miR-216a-5p hsa-miR-6832-5p hsa-miR-7110-5p hsa-miR-4731-5p hsa-miR-339-5p hsa-miR-106b-3p hsa-miR-501-5p hsa-let-7c-5p hsa-miR-1224-3p hsa-miR-4698 hsa-miR-1915-3p hsa-miR-377-5p hsa-miR-615-3p hsa-miR-5584-3p hsa-miR-6787-5p hsa-miR-191-5p hsa-miR-6859-5p
hsa-miR-1285-5p hsa-miR-372-5p hsa-miR-6086 hsa-miR-519d-3p hsa-miR-488-3p hsa-miR-6875-3p hsa-miR-20b-5p hsa-miR-3135b hsa-miR-30c-1-3p hsa-miR-1250-3p hsa-miR-4279 hsa-miR-2861 hsa-miR-16-5p hsa-miR-6770-5p hsa-miR-6797-5p hsa-miR-6831-5p hsa-miR-6829-3p hsa-miR-6739-5p hsa-miR-6848-3p hsa-miR-5571-5p hsa-miR-4651 hsa-miR-873-3p hsa-miR-520h hsa-miR-6811-5p hsa-miR-4451
hsa-miR-6778-3p hsa-miR-1293 hsa-miR-5196-5p hsa-miR-6764-5p hsa-miR-449b-5p hsa-miR-4726-3p hsa-miR-204-5p hsa-miR-744-5p hsa-miR-6895-5p hsa-miR-877-3p hsa-miR-129-5p hsa-miR-6856-5p hsa-let-7f-5p hsa-let-7b-5p hsa-let-7d-5p hsa-miR-26b-5p hsa-miR-29b-3p hsa-miR-6851-5p hsa-miR-221-5p hsa-miR-519c-3p hsa-miR-4659a-3p hsa-miR-6722-3p hsa-miR-302a-3p hsa-miR-302d-5p hsa-miR-4483
hsa-miR-6791-3p hsa-miR-302c-3p hsa-miR-526b-3p hsa-miR-186-5p hsa-miR-8063 hsa-miR-184 hsa-miR-148a-5p hsa-miR-302d-3p hsa-miR-4533 hsa-miR-296-3p hsa-miR-6843-3p hsa-miR-6758-5p hsa-miR-4757-5p hsa-miR-20a-5p hsa-miR-31-5p hsa-miR-4640-5p hsa-miR-4770 hsa-miR-5581-3p hsa-miR-4722-3p hsa-miR-1304-3p hsa-miR-3179 hsa-miR-4726-5p hsa-miR-7847-3p hsa-miR-211-5p hsa-miR-3652
hsa-miR-4713-5p hsa-miR-5187-3p hsa-miR-1976 hsa-miR-133a-3p hsa-miR-6890-3p hsa-miR-6079 hsa-miR-3916 hsa-miR-93-3p hsa-miR-449a hsa-miR-186-3p hsa-miR-8073 hsa-miR-6731-5p hsa-miR-520g-3p hsa-let-7e-5p hsa-miR-25-5p hsa-miR-4716-3p hsa-miR-4747-5p hsa-miR-296-5p hsa-miR-6844 hsa-miR-24-3p hsa-miR-122-5p hsa-miR-5589-5p hsa-let-7a-5p hsa-miR-5002-5p hsa-miR-185-5p
hsa-miR-4772-3p hsa-miR-544a hsa-miR-106b-5p hsa-miR-5193 hsa-miR-541-5p hsa-miR-6780a-3p hsa-miR-6747-3p hsa-miR-4430 hsa-miR-663a hsa-miR-3122 hsa-miR-133b hsa-miR-505-5p hsa-miR-1827 hsa-miR-4436a hsa-miR-30a-5p hsa-miR-519b-3p hsa-miR-101-3p hsa-miR-6736-3p hsa-miR-6878-3p hsa-miR-4511 hsa-miR-373-3p hsa-miR-6864-3p hsa-miR-4685-3p hsa-miR-153-5p hsa-miR-6516-5p
hsa-miR-6840-3p hsa-miR-4467 hsa-miR-6499-3p hsa-miR-6787-3p hsa-miR-106a-5p hsa-miR-6132 hsa-miR-7107-5p hsa-miR-92a-3p

microRNA set: cellular response to platelet-derived growth factor stimulus (GO:0036120)
